Paenarthrobacter ureafaciens: curated Gene Ontology annotations
Source: UniProt-GOA
Evidence codes: IDA direct assay

6-aminohexanoate-dimer hydrolase activity (molecular function, GO:0019875)
- nylB (6-aminohexanoate-dimer hydrolase): enables, IDA PMID:6389532

nylon catabolic process (biological process, GO:0019876)
- nylC (6-aminohexanoate-oligomer endohydrolase): involved in, IDA PMID:8285701
